Organism: Danio rerio
Source: ZFIN single-gene phenotypes, by affected structure or process
Aspect: biological process

Genes whose perturbation gives this phenotype (1):
- sdc2 (syndecan 2): (disrupted) twu34Tg + MO5-sdc2 ZDB-PUB-090828-15; (disrupted) twu34Tg + MO4-sdc2 ZDB-PUB-090828-15; (disrupted) AB + MO5-sdc2 ZDB-PUB-090828-15; 1 more

Further genes annotated to more specific terms (5):
adamts16, col14a1a, lamb1a, mibp2, pxdn

Phenotype: basement membrane organization
A process that is carried out at the cellular level which results in the assembly, arrangement of constituent parts, or disassembly of the basement membrane.
Identifier: GO:0071711
Synonyms: basement membrane organisation
Parent terms: is a extracellular matrix organization
Child terms with annotated genes: basement membrane disassembly (1); basement membrane assembly (4)
